# M.vrpaaa

Organism: Caenorhabditis elegans
Source: WormBase anatomy annotations

post-embryonic cell of pedigree M.vrpaaa

Genes expressed here (2):
- scc-1 (Sister chromatid cohesion protein 1): WBPaper00005937
- sem-2 (Transcription factor sem-2): WBPaper00038130

Identifier: WBbt:0007198
Parent terms: is a post-embryonic cell
